# secondary active sulfate transmembrane transporter activity

Organism: Gallus gallus
Source: Gene Ontology annotations
Aspect: molecular function
Evidence codes: IEA electronic annotation

Enables the secondary active transfer of sulfate from one side of a membrane to the other. Secondary active transport is the transfer of a solute across a membrane, up its concentration gradient. The transporter binds the solute and undergoes a series of conformational changes. Transport works equally well in either direction and is driven by a chemiosmotic source of energy. Secondary active transporters include symporters and antiporters.

Genes annotated directly: enables, IEA (4):
SLC26A3, SLC26A1, SLC26A5, SLC13A1

Further genes annotated to more specific terms (1):
- SLC26A8 (solute carrier family 26 member 8)

Identifier: GO:0008271
Synonyms: secondary active sulphate transmembrane transporter activity; sulphate porter activity
Parent terms: is a sulfate transmembrane transporter activity; is a secondary active transmembrane transporter activity
Child terms with annotated genes: sodium:sulfate symporter activity (1); sulfate:chloride antiporter activity (2)
